Transcription factor: Runx1 (runt related transcription factor 1)
Species: Mus musculus
Database: TransmiR v3, literature

Repressed microRNAs (3):
- mmu-mir-144: PMID 27837403
- mmu-mir-451a: PMID 27837403
- mmu-mir-451b: PMID 27837403

microRNAs reported both ways (1):
- mmu-mir-142: PMID 23509362, 27837403
